regulation of protein localization to centrosome
Danio rerio, Gene Ontology annotations

Any process that modulates the frequency, rate or extent of protein localization to centrosome.

Identifier: GO:1904779
Synonyms: regulation of protein localisation to centrosome
Parent terms: is a regulation of protein localization
Regulates: regulates protein localization to centrosome
Aspect: biological process
Evidence codes: ISS sequence or structural similarity

Genes annotated directly (1):
- rab11fip3 (RAB11 family interacting protein 3 (class II)): involved in, ISS
